RBM18
Homo sapiens, miEAA, NPInter precursor

microRNAs (4):
hsa-mir-181c hsa-mir-181d hsa-mir-411 hsa-mir-6807
